Organism: Homo sapiens
Source: Human Phenotype Ontology gene annotations

Genes with this phenotype in their diseases (10):
- WDR35 (WD repeat domain 35): Short rib-polydactyly syndrome, Verma-Naumoff type (ORPHA:93271, very frequent)
- TRIP11 (thyroid hormone receptor interactor 11): Achondrogenesis type 1A (ORPHA:93299, very frequent)
- LBR (lamin B receptor): Greenberg dysplasia (OMIM:215140)
- DYNC2H1 (dynein cytoplasmic 2 heavy chain 1): Short rib-polydactyly syndrome, Verma-Naumoff type (ORPHA:93271, very frequent)
- COL2A1 (collagen type II alpha 1 chain): Torrance type platyspondylic dysplasia (OMIM:151210)
- PTH1R (parathyroid hormone 1 receptor): Blomstrand lethal chondrodysplasia (ORPHA:50945, very frequent)
- IFT80 (intraflagellar transport 80): Short rib-polydactyly syndrome, Verma-Naumoff type (ORPHA:93271, very frequent)
- DYNC2I1 (dynein 2 intermediate chain 1): Short rib-polydactyly syndrome, Verma-Naumoff type (ORPHA:93271, very frequent)
- DYNC2I2 (dynein 2 intermediate chain 2): Short rib-polydactyly syndrome, Verma-Naumoff type (ORPHA:93271, very frequent)
- SLC26A2 (solute carrier family 26 member 2): Achondrogenesis type 1B (ORPHA:93298, very frequent)

Phenotype: Lethal skeletal dysplasia
Identifier: HP:0005716
Synonyms: Lethal dwarfism identifiable at birth
Parent terms: is a Skeletal dysplasia
